Organism: Homo sapiens
Source: miEAA, GO Annotations indirect mature

microRNAs (5):
- hsa-let-7b-5p
- hsa-miR-296-5p
- hsa-miR-124-3p
- hsa-miR-590-3p
- hsa-miR-30c-5p

microRNA set: negative regulation of sodium ion transport (GO:0010766)
